GEN1
Homo sapiens, miEAA, NPInter mature

microRNAs (12):
- hsa-miR-1183
- hsa-miR-130b-3p
- hsa-miR-148b-3p
- hsa-miR-20b-3p
- hsa-miR-3179
- hsa-miR-3202
- hsa-miR-337-3p
- hsa-miR-541-3p
- hsa-miR-578
- hsa-miR-587
- hsa-miR-664a-3p
- hsa-miR-892a
